# vacuolar lumen

Organism: Candida tropicalis MYA-3404
Source: Gene Ontology annotations
Aspect: cellular component
Evidence codes: IEA electronic annotation

The volume enclosed within the vacuolar membrane.

Genes annotated directly: located in, IEA (4):
PMA1 RSP5 FTR1 CTR1

Further genes annotated to more specific terms (1):
- CTRG_05951 (uncharacterized protein)

Identifier: GO:0005775
Parent terms: is a intracellular organelle lumen; part of vacuole
Child terms with annotated genes: fungal-type vacuole lumen (1)
